RPMI-8226
Homo sapiens, Harmonizome dataset COSMIC Cell Line Gene Mutation Profiles

Set type: cell line
Association: gene-cell line associations by mutation of gene in cell line
Measurement: gene mutation by data aggregation

Genes (623):
RERE, DRC7, APPL1, SGIP1, PLOD2, ORC1, RNF213, UBE2O, PCDHG@, RBM19, TMPRSS15, CSMD2, RGL1, TAFA1, ZNF48, NUCB2, MTMR2, GALNT13, OR9Q1, SHISA7, PPRC1, LGR6, SEC11A, KDM4E, HUNK,
RHBDD3, PTK2, SLC26A11, UBQLN2, SELL, LMTK3, TENM2, MYH1, SH3KBP1, ATG14, ZNF287, EPHX3, SLC22A25, PCDHB15, MKS1, NSUN5P2, PGBD1, SPTBN1, MCTP1, PCDHAC1, HIF3A, POTED, CUL5, MARCHF6, UBE2U,
CCND2, C9, FIGN, BCL2L15, LHX2, PCDHA4, PLRG1, ADGRE4P, H4C13, PIWIL4, MCAT, DHX8, PCDHA2, PCDHGA2, CDK11B, GRM8, AGXT2, EGFR, CRYZ, MPDZ, STEAP2, FTO, PCDHA11, KCNJ6, ELOVL1,
SLC61A1, SUGP2, IL33R, LEPR, MYO10, NUP50, CDH1, ABCA13, CACNA2D3, MYT1L, HEATR1, XRCC3, GGPS1, TSSK6, DNAH11, USP16, PCDHA10, USP42, TMEM132B, ZNF804B, SLC22A23, SDK1, CDH9, TRIM48, ZSCAN5DP,
KDM5D, DPP3, MAGI1, ZC3HAV1, MMP16, SPHKAP, ZIM3, ATG13, NSD3, TAS1R1, RPS4XP21, PCDHA8, EXOSC10, ADAM30, TIAM1, HELZ, REL, GPR176, RANBP6, KDM6A, SIRT5, MAPK15, RFPL4A, ANO4, CCDC138,
CNN2, CIT, MUC4, MTUS1, SLC24A3, STRA6, ANKFY1, SESN2, FLNC, NPHP3, CCDC39, ZNF28, VPS13C, SREBF1, MAP2, FMN2, NT5C1A, UTRN, OR2G6, SLITRK4, VWCE, KIR3DX1, CCDC87, MACF1, MTMR9,
LILRB3, PCDH19, CLCNKA, MSLN, LRP1B, CCDC80, SELENOI, B4GALNT3, RYBP, SIRT6, BACE1, TRIM64B, ENPP2, TBC1D10A, TP53, MYO9A, FUT3, GLRX, SMC5, ABCC6, MYO3B, LRG1, ANKRD26, USH2A, ZDHHC13,
COL18A1, KIF6, CEP89, DCAF8, ZNF710, FBXL7, ZNF441, KRTAP4-9, PCDHA9, RPL19, GPAM, CDKAL1, ZC3H6, PCDHA3, LRCH3, PRAG1, ZNRF1, ITGB7, FLG2, MUC12, ADAT1, NOSTRIN, PSMG4, RSL1D1, COQ3,
ARHGAP22, MAP3K14, EPGN, HSPG2, STON2, CD163L1, MYBPC3, C1QTNF9, TMEM89, NXPE2, PCSK2, LARGE2, WASHC5, FAM131C, UNC5A, ZNF213, DMGDH, PLAAT1, ZNF831, NDRG4, LIMD1, CASR, ASH1L, PPP2R3C, LRWD1,
POU3F4, PCNX2, NAPSB, MCRS1, CEACAM5, ARHGAP31, CLTC, IL36RN, CSF2RB, HEPHL1, GALR2, SLC12A3, ARHGAP23, FRG2, NAP1L2, RGS6, DNAH12, HECW1, EXOG, ECE1, TEK, PAPLN, NOTCH1, MUC16, CD93,
KRTAP4-7, RNF157, APBB2, EIF4A3, KIAA0232, SLCO1B7, CWH43, FAM53C, CD5L, NOMO1, E2F4, ARHGAP11A, ACTR10, ATG2B, SYNE1, OR52D1, PAFAH1B2, DDO, CREBL2, RIPOR3, CPA3, ZNF236, LRRK2, DHX38, CDRT15,
OPN4, PRB1, ZPLD1, NEK10, NAMPTP1, CEP250, WDR7, LRP2, ZC3H18, DNAH10, KRT3, OR52I1, UGT2A1, ZNF169, TAF1L, SPAM1, CCDC137, GBE1, PPP2CA, SEMA3G, COG4, ADGRF5, PHYKPL, HIGD2A, ANKRD17,
SIDT1, PIWIL3, GRIP2, PPP1R3C, TRIM4, MFNG, ADAMTSL1, SAMD1, C8B, SHMT2, BBS2, MYH6, KRT18, ELP2, ZNF517, POLQ, TOGARAM2, FBXO10, MTREX, NCAM2, TBC1D30, RPS15, OSMR, SMTN, THADA,
DSEL, KNTC1, SLC13A1, APLP1, ACTR3B, KDM3A, ANO2, POM121C, CHAF1A, ZNF521, ZBBX, VANGL2, TPCN2, EME2, MRPL32, OR9K2, CDC50A, CYB5R1, PPP4R1L, HNMT, LAMA4, BUB1, MNMIP1, VSIG10, GFM1,
LHX5, EXOSC7, FANCB, PLEKHO1, HLA-C, PLOD1, TAS2R46, DDX11, ZNF555, MUC6, TMC3, CSMD1, BRICD5, PKD1L1, NPY2R, NRBP1, CRIM1, MUTYH, GCG, NUP210, GOT1, METTL2A, CIITA, RAMP3, NDUFS4,
LTB, CEP164, PYGL, GTF3C5, CEP290, MYO18B, ANKEF1, DOCK3, DIP2C, OBSCN, ATP13A2, ZFHX3, MBTPS1, OR10A2, NEB, CD96, VCF2, PCDHA6, IFT172, HEATR4, PPL, OR52B4, ZBTB8B, TDRD9, TUBAL3,
DBF4, MAU2, OR6C65, KLHL14, CCDC47, CAMKV, PCDHA7, PCDHA5, DNAH14, ADCY10, SPEN, AK9, SDK2, MREG, PCDHA12, SHROOM1, MFSD6, FRYL, ZMYM1, ZNF654, MED25, OR4A13P, CD276, GPN3, LRRC37A,
SLC6A7, AVL9, TRIO, GPR156, DNAH7, CAND2, PCLO, ZBTB16, GPR31, PLXNC1, GLI2, LRRCC1, LILRA6, OR2AK2, MEPCE, LDLRAD3, RHBDF2, FBXW10, SF3A2, PTPN3, CCDC136, SULT1C3, IQGAP1, ITPRID2, MYL4,
JAK3, PREX1, PTPN13, TMEM132D, TRMT10B, NAALADL2, ZNF711, TMEM63A, SLC2A12, MAPK7, NDRG3, RTL1, ADGRF4, AFDN, SYT8, SYNPO2L, PLEKHG4B, NRBF2, TRIOBP, CCDC43, MYH3, GMEB1, NLGN1, FAM120B, EDEM3,
MYH13, COPG1, BPIFC, LAPTM5, GLIPR1L1, NUTM2D, TRAK2, MYO1E, ATP11A, CFAP44, TRAF5, EEPD1, CHRM2, ZNF530, POU6F2, APLF, TAOK2, ARFGAP1, FBN3, KMT2C, RPTOR, KRAS, NUP188, CHST9, RBPJL,
IL6, IL16, PKD1L3, KNG1, ATG4B, CALN1, KIAA1671, CELF2, FAT3, COPG2, MYO5A, RHBDL3, DRC2, RRAGC, KNDC1, CCDC191, NOXO1, TTN, KRTAP4-4, CAMK2A, GPR179, TCF3, XAB2, RAB1B, RASSF2,
PARP12, FAM20A, CCNA1, TMEM181, TNS2, TRAPPC3, SASH1, SEMA3D, CR2, PRMT1, FLII, SLC17A6, SAV1, BTN2A2, AFM, CBLN2, AKAP1, IL6ST, PCDHA13, BMPR2, SCN5A, DCHS2, AMOTL2, RBAK, A1CF,
HIF1A, ZNF558, DDC, GLRA3, ACTRT1, SLC6A14, WDFY3, NQO1, HCST, EDDM3B, PRNP, AHNAK2, ADAMTS19, EPB41, KRTAP10-12, FAM170A, MTA1, RUBCN, TAS2R4, MUC17, XYLT2, TEKT4, EFCAB8, MUC1, CYB5R4,
ZMAT2, MRPL37, ZNF324B, ZNF385A, OTOG, FRY, CFAP144P1, MAD2L1, SNTB1, ERBB4, ZNF816, SLTM, H2AC17, SETD2, DUSP22, OR2B11, COL5A3, TRPM5, AGRN, ANKAR, RGMB, PRRT1, TNXB, OR5B2, ALB,
PCDHAC2, TTC22, MBOAT7, RYR1, PCDHB5, SRRM2, TTYH1, MEI1, LAMA2, SMCR8, ANGPTL3, DCX, ITPK1, PCDHA1, FBXO15, ITSN1, OR6K3, COL5A2, TSPAN7, SLIT2, ACMSD, CLSTN2, ITPR3
